microRNA set: ZKSCAN4
Species: Homo sapiens
Database: miEAA, NPInter mature

microRNAs (29):
- hsa-miR-17-3p
- hsa-miR-302c-3p
- hsa-miR-376a-3p
- hsa-miR-106b-3p
- hsa-miR-520d-3p
- hsa-miR-20b-3p
- hsa-miR-512-3p
- hsa-miR-520c-3p
- hsa-miR-376b-3p
- hsa-miR-93-3p
- hsa-miR-520e-3p
- hsa-miR-302b-3p
- hsa-miR-526b-3p
- hsa-miR-877-3p
- hsa-miR-302e
- hsa-miR-4256
- hsa-miR-520a-3p
- hsa-miR-145-3p
- hsa-miR-20a-3p
- hsa-miR-519d-3p
- hsa-miR-302a-3p
- hsa-miR-302d-3p
- hsa-miR-373-3p
- hsa-miR-664a-3p
- hsa-miR-2114-3p
- hsa-miR-372-3p
- hsa-miR-520b-3p
- hsa-miR-490-3p
- hsa-miR-106a-3p
